proline dehydrogenase activity
Caenorhabditis elegans, Gene Ontology annotations

Catalysis of the reaction: L-proline + a quinone = (S)-1-pyrroline-5-carboxylate + a quinol + H+.

Identifier: GO:0004657
Synonyms: proline oxidase activity
Parent terms: is a oxidoreductase activity, acting on the CH-NH group of donors, quinone or similar compound as acceptor
Aspect: molecular function
Evidence codes: IBA biological aspect of ancestor; IEA electronic annotation; ISS sequence or structural similarity

Genes annotated directly (1):
- prdh-1 (Proline dehydrogenase 1, mitochondrial): enables, IEA; ISS; IBA
